GO term: post-transcriptional tethering of RNA polymerase II gene DNA at nuclear periphery
Species: Aspergillus nidulans FGSC A4
Database: Gene Ontology annotations
Description: The chromosome organization process in which the DNA sequence containing a gene transcribed by RNA polymerase II is maintained in a specific location at the nuclear periphery even after transcription has been repressed.
Identifier: GO:0000973
Synonyms: posttranscriptional tethering of RNA polymerase II gene DNA at nuclear periphery
Parent terms: is a transcription-dependent tethering of RNA polymerase II gene DNA at nuclear periphery
Aspect: biological process
Evidence codes: IBA biological aspect of ancestor

Genes annotated directly (3):
- ANIA_05627 (protein sonB): involved in, IBA
- ANIA_01238 (protein nup120): involved in, IBA
- ANIA_01190 (protein nup84): involved in, IBA
